Organism: Rattus norvegicus
Source: Rat Genome Database disease ontology annotations
Evidence codes: ISO sequence orthology

Genes annotated directly (1):
- Phex (phosphate regulating endopeptidase X-linked): ISO PMID:18289812

Disease: Unilateral Deafness with Delayed Endolymphatic Hydrops
Identifier: DOID:9001197
Parent terms: is a Unilateral Hearing Loss
